Set: ribonucleoside triphosphate phosphatase activity
Species: Homo sapiens
Database: Harmonizome dataset GO Molecular Function Annotations 2023
Description: Catalysis of the reaction: a nucleoside triphosphate + H2O = nucleoside diphosphate + phosphate. (Gene Ontology, GO_0017111)
Link: http://amigo.geneontology.org/amigo/term/GO:0017111
Set type: molecular function
Association: gene-molecular function associations from curated gene annotations
Measurement: association by literature curation

Genes (271):
DHX9, BMS1, RAB13, ENTPD3, ARL8A, RHOV, ATL2, RGS5, RAB8A, RAC2, RAB38, RGS3, SEPTIN14, RAB11B, RHOT1, EEF1A1P5, RERG, SEPTIN6, RHOBTB2, RHOU, RAB42, GNA12, RND2, RGS17, RASL12,
RAN, RHOH, RAB19, RAB3A, GNGT1, EEF2, RGS8, NRAS, SEPTIN7, RGS18, DRG1, GNAZ, RAB22A, MMAA, SRPRA, RAB26, RAB18, DIRAS3, TMEM250, RAB7A, RAB5A, GNL1, RGS9, AGAP9, ENTPD4,
RAB8B, RAP1BL, GNG11, KRAS, DHX29, IRGM, GNAT2, RAB4B, GNB2, RAB14, EFNA1, DDX3X, GNG8, ARL8B, MRAS, RAB33A, RND3, GNL2, RRAGD, RAB39A, GNAI1, GBP6, RGS13, RAP1GAP, RASD2,
GBP4, RHOA, HBS1L, ARF4, RAB35, AGAP11, NTPCR, RAB4A, IFT22, GBP2, RNF112, IFT27, RALB, GNG5, ARHGDIB, RGS7, RABL2A, SEPTIN4, RAB17, RGS11, RGS14, AGAP4, EEF1A2, RAB5B, RAB28,
ARL1, ABCE1, RAB25, GNGT2, SEPTIN2, RAP2C, GPN1, DRG2, NKIRAS2, RHOQ, RGS10, GNA13, IRGC, GPN2, RAB21, SRP54, SEPTIN1, RAB32, GNG3, SEPTIN12, RGS20, MFN2, SEPTIN5, GSPT1, GBP5,
RAB2B, EEF1A1, DNAJC27, GPN3, RAB6A, GNG10, RHOB, RRAS, SEPTIN8, RAB20, TRIM23, RRAGB, GNAT3, RASL10A, RRAGC, RAB5C, RASA1, RHOC, RIT2, GNAQ, GSPT2, RGS4, AGAP7P, ZNG1E, SEPTIN3,
ARF6, RAB27B, RGS6, RGS19, RHOT2, RGS2, RAB31, RHOBTB1, ABCA4, SEPTIN10, AGAP1, GNA15, RAB40B, MMUT, RAP1A, ARL2, GFM1, NKIRAS1, RHEBL1, GIMAP7, SAR1B, LRRK2, GBP3, MTG1, RAC1,
GNAS, GNB1, RGS12, RAB27A, TPPP, RAB11A, RAB33B, GNAI2, AGAP6, RALA, RAB2A, ERAS, RAB40A, RAB6B, RIT1, TBCC, GNA11, RAP1B, GNAI3, SAR1A, ENTPD7, RAB43, RAB40AL, CDC42, MX1,
DIRAS1, GEM, RGS21, TSR1, ARF1, RAB40C, RAB29, DIRAS2, RHEBP1, GNB5, RAB3D, RAB6C, GNAO1, RABL3, RAP2B, GNB3, GTPBP4, GBP1, RHOD, RAB24, SEPTIN9, GNAL, RAB3B, EFTUD2, DNM3,
AGAP2, RHOJ, RRAS2, RAB12, RHOG, MX2, AGAP5, RAB3C, NLRP10, DNM1L, MTG2, AGAP3, GNA14, GFM2, RAB1B, OPA1, GTPBP10, RAB1A, RRAGA, GBP7, DNM2, LSG1, RHOF, RAB39B, TUBA1B,
NUGGC, HRAS, RABL2B, ATL3, RAB9A, RAB37, DNM1, GCH1, RAB6D, ARFRP1, RAB23, GTPBP1, RGS16, GNAT1, RAP2A, ATL1, RAC3, RGS1, RND1, MFN1, SEPTIN11
